# TG(14:1(9Z)/20:4(8Z,11Z,14Z,17Z)/22:1(13Z))

Organism: Homo sapiens
Source: Harmonizome dataset HMDB Metabolites of Enzymes
Set type: metabolite
Association: protein-metabolite associations by manual literature curation
Measurement: association by literature curation

Genes (34):
- APOA1 (apolipoprotein A1)
- APOA4 (apolipoprotein A4)
- APOA5 (apolipoprotein A5)
- APOB (apolipoprotein B)
- APOC3 (apolipoprotein C3)
- APOE (apolipoprotein E)
- CD36 (CD36 molecule (CD36 blood group))
- CEL (carboxyl ester lipase)
- CES1 (carboxylesterase 1)
- CETP (cholesteryl ester transfer protein)
- CPT1A (carnitine palmitoyltransferase 1A)
- CPT1B (carnitine palmitoyltransferase 1B)
- CPT2 (carnitine palmitoyltransferase 2)
- DGAT1 (diacylglycerol O-acyltransferase 1)
- DGAT2 (diacylglycerol O-acyltransferase 2)
- LIPA (lipase A, lysosomal acid type)
- LIPC (lipase C, hepatic type)
- LIPE (lipase E, hormone sensitive type)
- LIPF (lipase F, gastric type)
- LIPG (lipase G, endothelial type)
- LPL (lipoprotein lipase)
- MGLL (monoglyceride lipase)
- MOGAT1 (monoacylglycerol O-acyltransferase 1)
- MOGAT2 (monoacylglycerol O-acyltransferase 2)
- MOGAT3 (monoacylglycerol O-acyltransferase 3)
- MTTP (microsomal triglyceride transfer protein)
- P4HB (prolyl 4-hydroxylase subunit beta)
- PLB1 (phospholipase B1)
- PNLIP (pancreatic lipase)
- PNLIPRP1 (pancreatic lipase related protein 1)
- PNLIPRP2 (pancreatic lipase related protein 2 (gene/pseudogene))
- PNPLA3 (patatin like domain 3, 1-acylglycerol-3-phosphate O-acyltransferase)
- PNPLA4 (patatin like domain 4, phospholipase and triacylglycerol lipase)
- SLC27A1 (solute carrier family 27 member 1)

Link: http://www.hmdb.ca/metabolites/HMDB48305
